# LYL1

Organism: Homo sapiens
Source: miEAA, TransmiR Transcription factors precursor

microRNAs (143):
- hsa-mir-6870
- hsa-mir-191
- hsa-mir-12136
- hsa-mir-5696
- hsa-mir-628
- hsa-mir-6504
- hsa-mir-7-2
- hsa-mir-1199
- hsa-mir-3972
- hsa-mir-7854
- hsa-mir-27a
- hsa-mir-4514
- hsa-mir-3157
- hsa-mir-711
- hsa-mir-139
- hsa-mir-3960
- hsa-mir-12114
- hsa-mir-6892
- hsa-mir-1266
- hsa-mir-12119
- hsa-mir-486-1
- hsa-mir-3128
- hsa-mir-6716
- hsa-mir-4644
- hsa-mir-5010
- hsa-mir-143
- hsa-mir-3908
- hsa-mir-4276
- hsa-mir-4451
- hsa-mir-3648-2
- hsa-mir-6854
- hsa-mir-4420
- hsa-mir-548at
- hsa-mir-5193
- hsa-mir-4681
- hsa-mir-4526
- hsa-mir-4688
- hsa-mir-23a
- hsa-mir-6772
- hsa-mir-650
- hsa-mir-8074
- hsa-mir-3142
- hsa-mir-3151
- hsa-mir-6837
- hsa-mir-4326
- hsa-mir-4442
- hsa-mir-4480
- hsa-mir-7156
- hsa-mir-126
- hsa-mir-4489
- hsa-mir-151a
- hsa-mir-6803
- hsa-mir-6785
- hsa-mir-2861
- hsa-mir-5189
- hsa-mir-4648
- hsa-mir-4710
- hsa-mir-24-2
- hsa-mir-1539
- hsa-mir-6079
- hsa-mir-4736
- hsa-mir-3651
- hsa-mir-4690
- hsa-mir-5093
- hsa-mir-4425
- hsa-let-7i
- hsa-mir-320e
- hsa-mir-4444-1
- hsa-mir-6722
- hsa-mir-223
- hsa-mir-6813
- hsa-mir-6080
- hsa-mir-6125
- hsa-mir-4260
- hsa-mir-4677
- hsa-mir-4270
- hsa-mir-5582
- hsa-mir-4772
- hsa-mir-3159
- hsa-mir-4316
- hsa-mir-4504
- hsa-mir-146a
- hsa-mir-4457
- hsa-mir-4645
- hsa-mir-6529
- hsa-mir-7109
- hsa-mir-6832
- hsa-mir-3154
- hsa-mir-612
- hsa-mir-6516
- hsa-mir-606
- hsa-mir-142
- hsa-mir-661
- hsa-mir-1205
- hsa-mir-1915
- hsa-mir-3186
- hsa-mir-3926-1
- hsa-mir-145
- hsa-mir-550a-1
- hsa-mir-4437
- hsa-mir-4657
- hsa-mir-6769b
- hsa-mir-6732
- hsa-mir-3155a
- hsa-mir-6515
- hsa-mir-619
- hsa-mir-6800
- hsa-mir-6771
- hsa-mir-3945
- hsa-mir-6513
- hsa-mir-6863
- hsa-mir-6869
- hsa-mir-4508
- hsa-mir-4672
- hsa-mir-6774
- hsa-mir-3934
- hsa-mir-6764
- hsa-mir-4513
- hsa-mir-3193
- hsa-mir-7848
- hsa-mir-550a-2
- hsa-mir-1976
- hsa-mir-150
- hsa-mir-1284
- hsa-mir-6835
- hsa-mir-425
- hsa-mir-1229
- hsa-mir-6797
- hsa-mir-10396a
- hsa-mir-5698
- hsa-mir-648
- hsa-mir-4485
- hsa-mir-7114
- hsa-mir-6787
- hsa-mir-148a
- hsa-mir-5584
- hsa-mir-1200
- hsa-mir-4487
- hsa-mir-4706
- hsa-mir-6847
- hsa-mir-4744
- hsa-mir-4496
- hsa-mir-199b
